# Teriflunomide

Organism: Homo sapiens
Source: DSigDB
Evidence: text mining of abstracts

Genes named with it (6):
- ASCL1 (achaete-scute family bHLH transcription factor 1): PMID 23816245, 20103603, 20103603, 22965070, 22965070
- CYP2C8 (cytochrome P450 family 2 subfamily C member 8): PMID 23447478, 22784880, 22784880, 22784880, 22784880
- CYREN (cell cycle regulator of NHEJ): PMID 22622860, 24742277, 23957759, 20038762, 20038763, 20421914
- DHODH (dihydroorotate dehydrogenase (quinone)): PMID 22078215, 23682862, 21157651, 20399851, 20399851, 22012334
- IFNB1 (interferon beta 1): PMID 24217187, 20880295, 24668400, 22612746, 24707333, 23695001
- MTR (5-methyltetrahydrofolate-homocysteine methyltransferase): PMID 22723573, 24421468, 23761970, 24492810, 23709212, 23447359
